microRNA set: GO0070528 protein kinase c signaling cascade
Species: Homo sapiens
Database: miEAA, miRWalk GO mature

microRNAs (2):
hsa-miR-335-5p, hsa-miR-7-5p
